STAT1
Homo sapiens, Harmonizome dataset JASPAR Predicted Human Transcription Factor Targets 2025

signal transducer and activator of transcription 1, 91kDa. The protein encoded by this gene is a member of the STAT protein family. In response to cytokines and growth factors, STAT family members are phosphorylated by the receptor associated kinases, and then form homo- or heterodimers that translocate to the cell nucleus where they act as transcription activators. This protein can be activated by various ligands including interferon-alpha, interferon-gamma, EGF, PDGF and IL6. This protein mediates the expression of a variety of genes, which is thought to be important for cell viability in response to different cell stimuli and pathogens. Two alternatively spliced transcript variants encoding distinct isoforms have been described. [provided by RefSeq, Jul 2008] (NCBI Entrez Gene Database, 6772)

Link: https://ncbi.nlm.nih.gov/gene/6772
Set type: transcription factor
Association: target gene-transcription factor associations predicted using known transcription factor binding site motifs
Measurement: association by computational motif search

Genes (2500):
H4C15, H3C7, H2BC4, PRR20E, CT45A8, OR8J3, BUB1B-PAK6, MPZ, SERPINA2, ALG10B, ZNF221, DNAAF3, BCL2L15, CPA2, CCDC25, CNRIP1, ESCO2, OR4F17, CYP2E1, CD99, P2RY8, ZNF226, SERPINA9, CAMKK1, OR9G9,
NUTM2D, NUTM2B, NUTM2A, DNAJC5, H2AC11, NDUFA2, ANKEF1, DMTF1, REG1A, CT45A10, GYPE, HS6ST2, PCDHA13, TARS1, NUTM2G, SPATA9, EPYC, KIAA0586, TOGARAM2, TEX36, MRI1, ZNF227, CNGA3, CCM2, MROH7,
NPY4R2, MAGEB17, ALOX12, TCEAL6, NDUFAB1, CD63, ZAP70, CT45A7, TRIM49D2, LOXL1, SPNS1, KGD4, PARP8, ACKR4, AMBN, TYW2, STRADA, FBXO36, ANAPC15, CSN1S1, ZC2HC1B, BANF2, CCDC134, CYP3A7-CYP3A51P, FYCO1,
UGT1A6, IL37, ADGRF1, PNKD, SHC1, POLE2, ISY1-RAB43, CFAP97D1, ZNF181, OR6C70, RNF214, RNF141, CDKAL1, MRPL30, OPN1MW3, EIF2S2, HELB, ETV1, SESN2, SSTR1, FUT6, CPAMD8, SHOX, PM20D1, NPRL3,
SMC4, NEIL2, GRIK5, ATRAID, MED12, TIMM9, TIAM2, DDX23, ENTHD1, RERGL, CLEC4M, SERPINB11, LETMD1, PDE8A, PRKD2, SOCS3, OR9Q1, SELPLG, ARL17B, STRADB, DOK1, GPR132, MZT2B, CREG1, DPYD,
GALNT8, KIF16B, AHR, GPX6, SLC25A2, GPR39, KIF24, NUDT2, CDPF1, CD209, OR8B12, COL7A1, OR4M2B, TLK1, RPS18, POSTN, OR4D11, KRTAP29-1, PRSS23, HLA-B, HOXB3, HOXB6, RGL4, GPR55, OR2M3,
TELO2, ACOXL, DPEP2, BMP5, OR12D1, AMY1C, NEGR1, GRAP2, HOMER2, CYBC1, CEACAM21, CHST11, ARF6, UBE2Z, ZNF384, GMCL2, UBAP2L, KIF2C, PRAMEF13, HTR1F, HPX, HTR5A, AMY1A, SPRR2F, HERC3,
TMEM151B, PTRH2, CHIA, HNRNPCL4, NOL6, TM9SF2, SAA2, UPK1B, FAM236C, ZKSCAN2, TMED7-TICAM2, LBX2, ZCCHC3, RNASEH1, SH3GLB1, OR4C16, SYF2, ZNF8, CEP135, VANGL2, NEK3, TMEM210, ADH7, SETMAR, CAPZA3,
PLCZ1, NCF4, LRRC70, ZBED1, DHRSX, VDAC2, ENAM, DLC1, CKS1B, TERF1, SPRR1B, EGFL7, OR2A25, ATP5PO, MAPK8, LYSMD1, SLC39A13-AS1, SNRNP48, SLC18A2, KCMF1, NBPF4, OR52K2, CDH11, NUB1, NPRL2,
GABRR3, RNF138, PARVG, NT5C1B-RDH14, COQ8A, TAFA4, AZIN2, ABCF3, TARP, MPP2, ZNF776, TGM5, GLMN, SRRM5, FAM174C, WFDC1, PCDHA4, SCGB2B2, ZNF140, CCL13, CREB3L1, NDUFA9, AKAP3, LRG1, ZNF224,
GKN1, NUDCD1, ENY2, MLKL, OR2T27, SNRNP27, CDK5, CD46, PENK, CPNE2, OR2AG2, BCL11B, DSPP, AGER, NUDT6, SPATA22, YTHDC2, SPATA17, MOGAT2, PIKFYVE, CEP15, TBC1D8B, TMEM74B, MRGPRX3, PSMD12,
PTGES3L, CASP9, TEDC1, BCL6, TSPAN32, MRPS22, MXRA5, ZNF79, OR13D1, TCF12, S100A9, YPEL2, COPS2, SLC35G5, C2CD2L, NEBL, SLC35D2, ERICH2, ACTR3C, STING1, TRIR, TDRKH, NELFB, OR7D2, ITGB2,
LPGAT1, HSPB8, PIGT, CCDC7, PRELID2, FAM237A, VSTM2B, ATOH7, PKMYT1, REXO2, CENPN, OR8B3, MAU2, DPY19L4, POLR1A, OR7D4, PRPF4, CDC26, YTHDC1, FAR1, TRIM42, SF3A1, B3GNT3, ZNF852, IRF8,
TM6SF1, ATF6, AGPS, FBF1, WWTR1, PIK3R4, NGRN, OR5M1, MRC1, NEUROD4, CCDC90B, PNMA8A, GRID2, MMP26, ZFAND1, OR2B11, ZBED5, CYP21A2, MYBPC2, TMSB10, ARHGEF7, SP140L, RTP3, MGAT4C, RHBDD1,
RAB3D, SLC7A13, NDC1, NCEH1, FRMD6, MMP27, MPEG1, IL17REL, AMY2A, HIGD2A, ZNF222, OR10H5, VPS33B, ABCA10, TLCD4, DHX34, CRIPTO3, ICOS, UXT, LIN37, VPS52, SSU72, OR5AU1, VCAN, SRD5A1,
NSUN2, SPTA1, PCSK5, ZNF772, ZNF37A, DUSP12, DHPS, ZNF559, PIGW, LGALS9C, LILRA6, SPRY4, PLPPR2, ATG5, FXYD6-FXYD2, HOATZ, ERLN, LIM2, PCDHGA12, SAMD12, TNNI1, TUBB3, DNPEP, KIF5C, SYT4,
CREBRF, CYB5B, CXCL10, COQ4, NEURL1, ETNPPL, NCAPH, ARHGEF16, OR51E2, OR51C1, PRPF38B, BARHL2, LRRC9, TECTA, LAG3, IGFBP6, AARD, MUC3B, OR51F2, ATP5PB, HLA-DQB2, CHD8, CCL5, PRAMEF14, LNX1,
CC2D2A, NFIB, CD33, OR51G2, KYNU, EMC8, GALNT18, KRTAP3-1, GRM3, HGFAC, GAD1, AGAP3, KRTAP2-2, ZCCHC2, IAPP, UBTFL1, TIAL1, LRRK2, PDS5B, PRDX5, GBP4, LY6G5C, LDB2, MAB21L2, CHEK2,
SLU7, PTTG1, CAMK2A, FABP2, PPAN-P2RY11, ASB12, TMPO, CD302, ERCC6L2, IGSF9, CMA1, YIPF1, PTGR2, C1QTNF1, TTK, PPIC, HCK, REPS1, OGN, KRTAP21-1, TTR, AGMO, PAMR1, ABHD6, RAB43,
PLG, ENPP2, ENTPD4, DRC2, GUCA1ANB-GUCA1A, ADAMTSL1, TGM1, AREG, NIPA1, NDUFA1, MPHOSPH6, TEC, HSPB2, GPC3, SLC25A30, C4BPB, MAP4K4, CFAP221, WDR72, AIFM1, MAP3K19, AKT1S1, RAB33B, PSME3, FUT5,
FCRLB, ADAT1, GRXCR2, DYNC2LI1, STC1, GABRA1, OR2AG1, SLC26A4, RB1, ZNF598, NPW, AMT, GLDN, CFH, EPPIN, EPPIN-WFDC6, CLDN8, CCDC85B, GPKOW, LHFPL3, ENKUR, OGFR, ERICH6B, GAL3ST3, POLG2,
KIAA1217, POC1B-GALNT4, ZNF112, IDH3B, MAT2B, LAMA2, CYB561D1, CLEC1B, RESF1, HSD3B1, MAGED4, HDAC2, BRIP1, PPP1R9A, TEX264, HERPUD2, NOX1, TGFB3, SULT1C4, RNASE12, RBM15, SLC25A21, ASB7, SNX3, CPNE1,
SPATA6, TMEM232, EDRF1, CMC4, PARP1, SYMPK, SLC7A4, TREML4, TMPRSS4, LDLR, ELP2, SLC39A6, MT1X, RIPPLY1, PPP1R16B, CNIH4, SPPL2A, RPN1, SAA2-SAA4, SOAT2, GGT5, DTD1, RAB2B, GALR1, FER1L6,
ITGA6, MLLT10, STH, THOC6, THEMIS, LMNB1, SELENOP, TOX4, WTAP, TGFB1I1, ZNF774, KLRC3, SGK3, CYB561D2, CLDN12, UBE2V1, PTPRE, SLAMF1, KLKB1, ST14, PCDHB11, R3HCC1L, ACOD1, CCT2, FOSL1,
KCNH8, CCKBR, NTMT2, MRPL42, TMPRSS11D, LCE2D, DEFB106A, DAO, HUWE1, PDGFRA, OR4X1, TMEM8B, OAZ2, ERGIC2, AK2, ID3, RETSAT, ESM1, CALU, CSAD, ZNF740, VWC2, RTF2, OR11L1, PLPPR3,
GATA6, RASEF, PCDH17, OR4Q3, NOTCH4, NTNG2, DCD, SLC13A4, TXNDC9, HAUS2, LRRC57, PMEPA1, AFF2, NAT9, ATP6V0B, TCF7L2, ZFP30, SLC16A4, ENTPD7, TMEM35B, GZF1, GLS2, CCDC47, STRA8, FAM120AOS,
ELMOD3, PRPH2, KRTAP5-2, SLC25A37, SENP2, PRKCSH, PARD3, FBLN7, KIAA0040, GTPBP8, GPCPD1, ZNF302, ZNF263, BRD8, KIF20A, IRF2-DT, COPS3, SPINK1, CXCR2, PALS1, PYDC1, BET1, TCAF1, ZNF284, MYCN,
ZMYND15, ZNF17, MITF, STXBP3, TMEM234, HMCES, GTF2IRD2B, FOXA3, PLIN3, XAGE1A, CFAP95, COPB2, MAP1LC3C, COL3A1, CCDC8, PAPPA2, GOLGB1, RASSF3, FAM24A, MRPL12, KRTAP4-2, EPHX2, ADAMTS12, NSMCE2, WASHC5,
CLDN5, EFCC1, TAS2R20, GPHB5, OR11H4, ENO3, PLCH2, GLYAT, B3GALNT1, MT1A, CLN8, NDFIP2, SMIM30, LDOC1, KCNC2, HSBP1, TPBG, IFI35, PDE6B, RNF32, HMGCLL1, AFG2A, MISP3, ALPK3, ADIPOQ,
JAK2, KERA, KCNU1, MMAB, RBKS, NOL10, ARMH3, TRIM51G, TCF21, FHL2, MLXIPL, MYOM1, HMGXB3, COPS8, GC, APBA1, TEX12, NUDT14, KRTAP19-1, SYNPO2, PTP4A3, TAB2, IL2RA, PLEKHG5, GAL3ST1,
CBY3, TRIM8, ZMYND11, RHPN1, FCGR2C, SC5D, NR6A1, GJA10, KCNN4, ZNF470, SPATA7, CD40LG, DHX38, ANKRD53, SMAD5, DCSTAMP, SPATC1, SNX19, WDR20, TMEM208, GRAP, IFNA1, LRRCC1, NLRP6, ATF6B,
ETV6, FRMD7, TBC1D2, PRSS58, OR10G4, ENTPD6, ABHD17C, ATP10A, GLP1R, DHRS2, CCND1, PLCL1, PSPN, ARPIN-AP3S2, NUDT19, CCDC125, H2AC6, N4BP1, LRRC61, GABRA5, MAPRE2, MRM1, CLNS1A, BCAT2, MCHR2,
TXN2, CSPP1, GPRC5B, ASCL3, GCSAML, TAGLN, GZMB, SRPX, FYB1, OOEP, DDX43, SLC25A18, LSG1, UTS2B, TMEM128, PPP1R1C, UCHL3, COMMD6, SULT1A3, SLC35G4, TMEM205, ZNF433, ZDHHC5, NUDCD2, TRIM40,
TTBK2, B3GAT3, DYNLRB2, FCAMR, SCG3, MTCL3, MEIKIN, AQP12B, PIK3R2, LPL, PGAP1, KIR3DL2, SART1, NOP16, PRSS48, ADTRP, AP2A2, TCN1, ANXA11, FEM1B, KRT28, PRND, GPATCH2, TRIML2, WARS2,
IAH1, OSBPL6, SPATA24, CGB1, FAM13A, POTEB3, PEX2, RGS16, ZNF311, ODF2L, TMEM59, POLL, MRPS35, ICAM1, LRRC8C, FOXD4L5, DGAT2, ARHGEF10, MC3R, HECA, MBNL2, HOXA6, DUS2, ZFP1, TRIM73,
MAGEH1, HSD3B7, CELF2, BPNT1, SLC17A6, MPHOSPH8, ZNF684, BTNL8, SGPP2, KCTD10, MRPL37, OR2M2, HMGCL, WFDC6, KRTAP11-1, DDX25, PUS3, CLEC4G, OR8G5, RMDN2, RPSA, SMC5, AKR7A3, PCDHA9, VPS41,
HAPLN1, MRE11, LSM6, NXPH3, CUZD1, NFE2L2, DNLZ, BIVM-ERCC5, CHRNA1, BIVM, POGLUT2, ALDH1A3, ISOC2, PRP4K, DNAH17, SESN1, CEP57L1, ZNF239, ITPRIPL1, SOS1, GAP43, BLID, ZNF592, HCAR2, SMIM40,
SLCO1C1, MEF2C, LDHAL6B, A1CF, OR8G1, MRPS31, PDSS2, PLK1, PRICKLE2, RNASE4, TTC27, REPIN1, IQSEC1, ZNF526, PITRM1, ZC2HC1C, UQCRQ, ODF2, BCHE, GOSR1, PUF60, PARG, PDPK1, RNF224, HPS1,
RSL24D1, SLC5A6, PPIL1, DNAH11, AOC3, RCSD1, ZNF346, UIMC1, SLFN12L, ZNF567, ARHGAP40, VEGFB, TGIF2LX, SPACA5B, NKAIN3, IRAK1BP1, SERINC2, KRT20, CREB3L4, RBBP9, B9D2, B4GALT5, GOLT1A, ZNF395, OR4C11,
FBXL8, PMEL, SPAG17, EXOC6, TUBB, GPR68, PDE4DIP, ELANE, LRRK1, USP33, MIPEP, SPRY3, GJB1, SLC35B4, METTL14, PATE1, PPP4R3B, ZNF483, ABCG2, SMIM29, VSIG2, PLAC8L1, CRNN, FAM178B, ADAMTS4,
SPOCK1, MORF4L2, EMC2, ZNF569, ABCG4, PTPRC, FTHL17, CD69, DVL3, CHORDC1, ZNF234, LTF, PLSCR2, RTCB, OLFML1, ZNF267, SUGT1, CCDC149, SLC35B3, ITGB8, WNT8A, OR4M1, INO80C, SMCP, TTC33,
CRHBP, ERMP1, RBM14-RBM4, PHC3, AKAP5, PSMB5, YWHAQ, HLA-DQA2, IGFBP4, TRMT112, TSLP, CAMK4, RRP9, GLYATL1, PYGB, GUF1, SPATA31C2, PAF1, IL26, COX7A1, UBE3B, HNRNPH2, CCDC181, OR4F15, PFKFB2,
SYDE1, ZNF514, STYK1, TNR, MRPS10, OCIAD2, PIMREG, TINF2, MC2R, LRAT, SPMIP8, TBCK, LAX1, PCARE, MYOM2, DYNLT5, OR13C3, CD163L1, TMCC1, CSF3R, HELQ, AKR7L, P2RY2, COL10A1, TMOD4,
KCND1, PDP2, SLC25A42, PTGES, ZNF710, CYLD, GZMK, SH2D1A, GNG5, PROSER1, NUSAP1, FOXR2, ITSN2, SLC22A9, NAT8, FLOT2, POLR2G, TMEM185B, RAD9B, VPS29, EIF5AL1, MMD2, PRCP, HYPK, SPICP3,
SCGB2A1, CDC5L, KLHL8, FLOT1, PTGR1, GAS7, EIF2B5, ZNF25, FST, ACADS, MPZL3, ADAMTS3, STARD3, RALGAPA2, CLDN14, ZDHHC21, PRAC2, CHGA, MELK, HLA-DPA1, SH3YL1, YIPF3, COQ9, CIAPIN1, CCDC169-SOHLH2,
HEYL, NAGK, OR4K1, POFUT3, RANBP3L, RBAK-RBAKDN, NDUFS2, CD79A, SP6, EIF3J, MCUR1, TRAF1, PLGLB2, PKNOX2, CDKL3, LPIN3, SLC5A9, CTSO, FUT7, ZNF761, SECTM1, ZRANB2, REPS2, SND1, AFMID,
ANKRD18A, ZNF629, HAAO, EXOC1, SPCS3, MALSU1, WNT5B, FOSB, ANOS1, ZNF625, IL17F, RPL34, DNAH8, GCGR, ELOVL6, CTDSPL2, UBE2L5, HEBP2, PCDH10, MAN2C1, SLCO1B1, SMPD4, HEATR1, SCAF1, FNDC9,
ZNF559-ZNF177, CCDC71, FAM114A1, ZNF892, ECEL1, PLCL2, PTGS2, TMTC1, GCM1, OR51B6, ERVK3-1, ASGR2, SPIN2B, IMPDH1, KLRG1, VAT1L, TMEM14A, KCNK2, SPATA19, UBE2B, ZP3, MARCHF7, BCO2, ZSCAN30, CBLL2,
NANS, CDH15, KTI12, YIPF7, PCDHA11, TIMM22, SLC15A2, LGALS7B, TANC1, KHDC1, RFX6, GTF2H2C, KRTAP27-1, CPEB4, CNOT2, P2RX5, CETP, IL1B, NUP160, DCAF17, SPDYE6, TBCEL, CCL28, DNAH1, BCL2L2,
TAC4, CASP4, FAM227A, MVB12B, LCP2, LCE2A, FERMT2, TMEM31, LCLAT1, TBL1Y, ST8SIA5, KRTAP22-2, RHAG, KRT35, B4GALNT3, DUSP11, DAPK2, TMC2, LRPAP1, ARHGEF6, MAGOHB, BTNL3, FUBP3, UGT3A2, FAM228A,
ZNF493, ADAM30, TAF1B, DYNLT3, MYC, IFT43, ARL14EPL, DNAJC16, RPL14, COMMD4, RHCE, DEFB107B, SNW1, IL17D, DNAAF9, TTC1, PTGER2, DTX3, NOL11, PGM3, USH2A, VAMP7, FRMPD3, LIPJ, SLC23A1,
DDX59, DEFB105A, FPGT-TNNI3K, SEPTIN3, TAF1, IGSF10, NMD3, PMAIP1, ZCCHC10, MACROH2A2, MARK2, ZCWPW1, KRABD5, DCAF8L2, RRAD, LYZL6, GPR21, IL2, TAFA1, PCM1, RFC2, COA3, RAB41, EMB, CCZ1B,
KIFC3, GDA, SYNPR, HID1, SLC7A7, FOXR1, MRPL52, ARL14EP, EDEM3, CDH19, PSENEN, SPATA31A3, TGFB2, PTHLH, CT45A5, CLYBL, TTF2, ZNF785, NT5C, ZNF418, NRIP2, KCTD8, TWF1, SECISBP2, LRRN3,
ETFDH, ZNF235, CD300A, LRP5, NRK, COL8A2, SDK2, TBC1D10A, VAX2, USP42, JKAMP, AGR3, PYCR2, FBXO8, SAMTOR, FMO3, DNAH6, P3R3URF, LNCEGFL7OS, NOTCH2, TMEM101, DMTN, RHBDD2, TMEM192, AP1G2,
OR11H7, CST1, ITPR1, RPS2, CDHR1, SMTNL2, CCL11, LAMB1, COL12A1, MUC16, ABCB9, KNCN, OR10C1, KCNJ13, PYURF, PIGY, DISC1, TMEM209, AFF3, VSIG10L, SLC35G2, FHIT, CTSL, ZNF593, CYP2J2,
MMGT1, SLC9A7, DEFA5, SERPINB13, LAMTOR3, SRSF5, MAP3K21, SCN1A, PDE4C, SOCS2, KRTAP2-3, RNF215, BRI3BP, SLC48A1, GIPR, AK4, LRFN5, RSPH6A, ZNF354B, ZNF880, EXOSC4, USP25, PRMT8, RIOX1, SEPSECS,
PINX1, GJE1, SYNGR1, SLC22A10, LEPROT, TJAP1, ATAT1, TIGAR, SH2B3, HPDL, CCR5AS, ODF4, MRGPRX1, ATP5MGL, OR1L8, ROPN1L, ZHX2, KPRP, TLK2, NPBWR1, CSF2RB, SERPINA10, ZFP42, GYPB, ATAD3A,
SH3BGRL, PDE8B, STMND1, CYB5A, SERPINB1, IRS4, PRR35, CEACAM6, HNRNPA3, CBFA2T3, TMEM37, RGMB, DMBT1, DMD, SDHAF3, REG3G, ZNF180, GATC, TRIAP1, DUSP21, CNOT1, PSMB8, MGRN1, CCNI2, HRH4,
POLH, BTK, IL9R, TP53, LMBR1L, RAD51AP1, FERRY3, BBOX1, SASH1, PLA2G7, ELF3, KCNT2, SSH3, HECW1, SMAD4, TAS2R40, CD74, ALX4, DLGAP2, CASP7, GMDS, LRIT1, TRIM23, SLC5A7, TMEM265,
GOSR2, SRC, SMLR1, ARSF, CRACR2B, RABIF, ZNF680, FASTKD3, GTPBP4, MYT1L, ZNF541, PLEKHB2, CCDC185, PHEX, RASAL2, SPACA7, IL1RAPL1, ATAD3C, PTCH1, OR8H2, CA14, STX4, FRG1, NT5E, SOCS5,
ATAD1, SLC20A2, PILRB, UFSP2, SLC35G6, IQCJ-SCHIP1, MARCHF11, CCL1, PDZD2, TMEM238L, VSX2, ZBTB34, TRPS1, NPPA, TLR3, FAM174B, PCDHA3, MUC19, FIG4, TAS2R16, CD1C, TEX47, POLD1, LACC1, PMCH,
IFITM2, HSFY2, PRAME, TRPM8, TCTN3, DCAF8L1, IL7, SLC4A5, C1QTNF5, NR2E1, EIF3H, UTP23, LAMP5, THOC1, SEC14L1, CHPT1, RNF113A, CHMP4B, ZNF473, NUP93, SLIT3, HEATR6, XKR3, BMP3, ZNF723,
GAS2L3, MRPL39, SYTL4, LAMC2, MS4A2, MRGPRF, TSPAN10, B3GNT2, PLAAT5, SV2B, ANXA2, PCDHB4, FOXD4L4, ZNF606-AS1, LEMD3, SEC14L2, FEM1C, SPRTN, DDC, MYOZ2, P2RX7, SORBS1, PLA2G4A, MRRF, RBM18,
NRXN3, SVOPL, CYSLTR1, METTL9, WDR49, ACYP1, HS3ST3B1, PANK3, CALN1, LRP6, IFNGR2, H2AC19, ATP1B3, MTMR9, TMEM100, RBMY1D, TK1, OTOP1, FOXB1, NAA15, EXTL1, FAM156B, SUMF2, RNF151, VPS33A,
AMY2B, KCNA10, BZW2, TNIP1, NDUFA7, PDZRN3, TREM1, JPT1, TOR1AIP1, KRTAP25-1, EPG5, DHFR2, COG4, MYO3B, SLC6A13, CABS1, A3GALT2, FASTKD1, PPOX, IGF2BP2, SNRPN, ACSM3, ZNF688, NTRK1, NOL3,
SVOP, LY6G6C, SPAAR, SERTAD4, CELA1, FMNL3, NPNT, ROS1, TDRD1, INSIG1, DRC7, QRFPR, IL4, SNX1, SCN3A, KANSL2, FHIP1A, SLC19A1, ZMAT4, TMEM219, TMF1, SMOC2, CGB8, GOLIM4, CGB3,
STX7, KIT, KCNJ15, LRRC18, USB1, HMGCS2, DCC, ZNF391, RHOQ, ADCY1, FBXL15, FAM236A, COG8, RORA, SMCO1, CARD6, LRTM1, TXNDC8, CTSH, SPRR5, CIB1, CLEC3B, TMEM184A, TCF24, RRP15,
ZMYM5, ASIC4, PNMA5, DTWD1, FAM227B, NLRP4, MAGEC3, SYTL3, BLMH, CNIH2, GADL1, SVEP1, OR5D14, CSRNP1, TAS2R10, KCNS3, SDHB, SLC38A12, H1-1, PPP3R1, ZMYND10, GDPGP1, ATXN3L, LCE2B, TTC23L,
SUCO, PTCHD3, RNASEK, SNRPA, GSTM3, H1-3, SPINT1, HLX, PSMD4, STK40, LONP1, CTXN2, MYEF2, SLC12A1, PRAMEF1, SOD2, H2BC11, RLIM, TMEM71, MRPL15, CACNA2D4, CFAP96, FABP7, SPRR2A, OR5M10,
MYZAP, CCDC88B, CEP128, RPS28, ERGIC1, BORCS5, SLC26A5, GIMAP2, ITGA7, VPS26A, KCNIP4, NSD1, CRK, CHRNG, WDR45, MSANTD3-TMEFF1, KRTAP5-11, RUSF1, WDR13, APBA2, MYH15, ERP44, SLC25A23, TSC22D2, CFAP43,
PXMP2, VWA3B, SENP1, USP17L10, ZNF571, GRID1, ORC6, POPDC2, GARS1, CCL27, PARP14, SAV1, PDSS1, KLHDC8B, HIPK3, RNF220, DHX58, AQP3, GFAP, ORAI1, HMOX1, TONSL, GPX7, PLEKHB1, HOXA1,
SON, CCDC197, AMBRA1, RER1, CD70, CCL8, FNDC3A, TRIM69, RFTN1, MAP3K6, ABL1, RRH, KLHL31, PLEKHG4B, CDH17, KRABD3, LYVE1, ABI1, FDCSP, PLGLB1, MITD1, SEC24B, GAPDHS, FYRD1, ESS2,
CLDN23, FAM167B, SEMA3E, TAF4B, VPS13B, CTSS, RBM42, OR52M1, SUOX, LINGO4, KDM4A, MSANTD3, HNRNPR, ABCA8, MMP24OS, EED, TMX3, CCDC102B, TMEM154, RAB17, PLEKHS1, GOLGA7B, RNF41, IARS2, TTBK1,
JMY, DMGDH, H4C7, OR5P2, STEAP4, TMEM106A, IDH1, FAM50B, A2ML1, CHAD, C5AR2, DMAP1, MINDY4, CYB561, BAALC, POLK, FGFR4, PTGES3L-AARSD1, RUNDC1, VIPR2, ARHGAP6, MVB12A, BST2, GART, TGFBI,
PLA2G4D, PRR29, NICN1, TMEM272, CDR2L, TMPRSS13, ADCY7, TMSB15C, CENPF, CR1L, PHYKPL, MUS81, OR8B2, H2AC4, STX11, IDNK, ARHGAP19, TMEM178A, TRNT1, IL5RA, TMEM134, TM4SF1, PCSK7, GNRH1, LSR,
PRR23A, THYN1, ACAD8, STAB2, LY6H, RHOJ, CTR9, ZFP3, LAMP3, TSPAN2, NRP1, IFNA8, MS4A18, STK32A, EHD3, CAPN14, PSG2, HPR, TMOD3, ZNF286A, PRKG2, LYPD2, IGFALS, ARRDC5, ZNF552,
MSMB, KLHL15, FAM222B, RBM11, OR4E1, GCLM, KCTD4, CCDC68, GH2, CDKN3, WIPF1, GPD2, PRKAB2, ATL1, OR6Q1, IFNLR1, PRR33, ZNF782, ALPP, KIR2DL3, MYLK, PLCE1, ZNF419, LDHB, RNASE3,
RNASE2, OPN5, SLC51A, NUDT13, ZDHHC19, LYPD8, HS3ST6, MVK, PROK2, MLLT1, ABHD11, TMEM123, ERP27, H3-3B, GK2, LRCH2, BDP1, CTNNBIP1, MVP, ATP1B4, SH2D1B, ZNF671, ADAM29, TTC32, GDF3,
ENDOU, NUBP2, NME6, PIAS2, SMIM46, PKD1L3, TMEM26, TPH1, NPS, RBM17, BEND5, CFAP298, CFAP298-TCP10L, FAM13B, OR13A1, DDX5, SLC17A3, PSMC6, KIR3DL1, OR5V1, NRCAM, ASPRV1, TF, HHATL, OR2A2,
PSMA2, MRPL32, LGALS3BP, CYP11B1, GHRL, OR9H1, CCT8, UNC13A, C3, C1RL, CISH, LPP, OTOR, CAMTA1, ROBO2, NACA, IL12B, TOP1MT, TGDS, HHLA2, NAPG, GPR33, STK17A, NEMF, NMRAL1,
PRR14, BSPH1, AGTRAP, PRIM1, EDEM2, RSPH10B2, DEFB125, WIF1, CPSF7, SDHAF2, CST9L, DACT1, OR9K2, FZD5, BBS1, ATP6V1F, SLFN11, MSH5, EXOSC10, CCDC92, NCK2, SCRT1, CEP41, AMACR, PLEKHA8,
ZNF420, MMP1, DENND3, DNAJB12, INPP5B, NRDC, CYP19A1, SLC18B1, GET3, SLC2A4, SULT1A4, FAM216A, ZNF322, UBR1, CRYBB3, A1BG, ORMDL3, IFTAP, FAM9B, UHRF2, WDR77, TRIM6-TRIM34, XAGE2, PARM1, PSMA5,
CFAP206, ATP5MG, WDR35, ABCC9, FGGY, TPTEP2-CSNK1E, SCAND3, NBPF12, GPATCH4, DHRS3, SLC16A6, OR52E1, HOXB7, SMPD1, ZNF70, PRSS37, RPL31, OR3A1, SUGP1, FTL, TSTD1, CCS, FLCN, TGIF2LY, PAK1IP1,
THEM6, N4BP2L2, CD96, FTCD, TCF23, SFTPA1, TGM2, SP100, ZMYM4, CNTFR, CHD9NB, CFAP46, PIH1D2, NKAPD1, MYCBP2, PRAM1, STARD8, PTCD3, TTYH2, PYHIN1, SHF, LILRB2, MRPL55, PLA2G5, RHBDL1,
DNAJB4, ARID4B, BHMT2, EIF3E, OR13H1, SRSF11, LRRC40, COX10, KCNAB1, PRDM9, B3GNT5, ABCC12, CDK16, IFNAR2, ARG2, TTC13, ARV1, OPRK1, PITPNB, TPT1, CLEC4D, BMPR2, TBC1D26, ARMH1, SBDS,
NSG1, BECN2, SLC6A20, OR5H6, SLC25A10, RARA, HABP2, OR2S2, LOXL3, LPA, THOC2, MLC1, E2F7, FLRT3, PAEP, HMMR, ATP6V1G3, LTC4S, ORC4, CYLC2, WFDC9, NEK4, XPA, OR51I2, PDPN,
DUSP13B, H2BN1, EXOC6B, KCNIP3, AMBP, PCDHGA5, TBCB, TREML1, YIPF4, MDFIC2, OR4C15, CYB5R4, TTC4, AAGAB, BMP10, BPGM, CLN5, TAOK2, DEF6, EPGN, FABP9, ALLC, LRRIQ1, CHURC1-FNTB, NUDT12,
H2BW1, UTP15, ANKRA2, AMH, DNAJC4, SYT8, GH1, STX19, NFIA, KRT71, DEFB136, ACCSL, STAT1, RPL37, CCL2, TEX53, AKR1B15, WNT5A, PCDHB13, MEN1, SNX8, MED30, LIPH, TSHZ1, CPNE5,
KRTAP4-1, SP2, E2F3, OR1M1, UBE3D, NANOGP8, IFRD2, ZP4, ASB9, CDC7, FRMD8, EPSTI1, DENND4C, LIMD1, FRMPD1, NUCKS1, UQCRB, GNG3, SPTAN1, BAZ2B, SYNGAP1, YJU2, PIGM, CHI3L2, ERC2,
ZNF624, SLC44A3, EDEM1, PSMB9, NPIPA2, EPX, OTUD6A, YTHDF2, COQ10B, TBC1D19, DCUN1D3, ERI2, PRSS16, LTA, NBPF3, PLEKHN1, PTCD2, IMPA2, CASP8, MYRIP, RALA, EHHADH, YBX1, PSIP1, SLITRK2,
DCTPP1, TLE2, EXT2, OR2B6, OR6C4, TIGD2, EGLN3, SH2D3A, NCOA7, DSG2, DZIP1L, DMRT2, BMPR1B, CCL16, TMEM247, DDTL, CDH12, PA2G4, TMOD1, ANKRD49, ZIC4, PDLIM1, UEVLD, MISFA, NRXN1,
RACK1, LBP, SLC16A12, RFTN2, CSDE1, PRKCH, LZTR1, PAPPA, KIAA0232, KRTAP19-2, PGR, SSH2, CBLIF, TRIM51, SLITRK5, NEDD4, MCF2, MAGEC1, ATP5MC2, HSPE1-MOB4, HSPE1, PLD2, BIRC6, ALAS2, FLVCR1,
NOL4, DDB2, IKBKE, DHX40, PCDHA7, ZFX, VCF1, INPP1, ARL5C, PARP4, ZNF157, PARVA, CHMP6, PIGO, HSP90B1, PRAC1, RCC1, TGM6, EFCAB5, CEP70, UCN2, MLF2, STRIP1, HOXC5, ALDH3A1,
SLC35D4, ZBED8, AMZ1, LCE6A, DEFB105B, CCNYL1B, SYCN, RAB37, LRRC10, CHMP2B, GPR85, MCM6, GZMH, OR56A1, SLC4A4, STAMBP, PLPP6, SNRPG, SLF1, SMCO4, P4HA2, KIF4B, ZNF793, CCDC15, MB21D2,
PDS5A, ETV3, RIMS3, MEP1B, ARPC1B, RAD54L2, ABCC6, CHRDL1, IL10RB, FAM43B, AS3MT, IL17RA, BCR, CNOT3, SALL1, ASB15, HDGF, SLX4IP, IQCF3, TRIM21, SPATA31D4, SPATA31D3, TAF11L7, TEX26, LPIN1,
COL17A1, ZNF41, KRT6A, METTL21C, NCSTN, HOXD4, SDC2, TGFBR2, UBASH3A, NATD1, SOX14, XIAP, NFKB1, SLC46A1, TM4SF19, MTMR3, BTG4, RHNO1, SMIM26, CCNH, SLC43A2, CPEB2, MPLKIP, SLC37A1, MT1M,
RSPH1, UBB, IFNB1, ZNF780B, GABRA2, NMI, SPEF1, RBM46, CSTB, FABP4, CETN2, PRUNE2, DCP1A, SEC22B, CKAP2L, COASY, KRTAP23-1, TMEM196, FAM167A, STXBP6, WNT4, MKS1, DDX18, TMEM38B, TMEM182,
SLC67A2, TPRG1, USP21, IST1, FOLH1, FXYD3, CNTNAP1, MMEL1, SLC6A12, RPS6KA2, DMAC2, SKIC8, TBX4, GABRQ, MSMP, FZD6, USP32, THAP6, MAGEA6, CASTOR1, SCD, USP2, ZNF646, MCMDC2, TMEM88,
POLRMT, YOD1, PPP4R4, SLC38A1, INPP5D, NINJ2, ABCD3, AEBP2, GPN2, LOXL4, SCGB1D1, UGT1A1, KRT78, ZEB2, EVA1B, CEP162, NANOS2, EIF2S3B, RETNLB, NDUFA12, GIGYF1, LGALS13, DIDO1, HAUS6, PSORS1C1,
ACOT9, ZNRF4, NIPSNAP3A, TSEN34, PCDHB7, OR6K2, BECN1, EDC4, CD200R1L, SERPINB8, UCHL5, LARP7, ZGRF1, CA6, ATP13A1, RSPH3, TRPC6, ANKRD40CL, EIF4G2, OR2T35, PFDN6, ENPP7, UPK1A, THAP1, SLC20A1
